EPGN (Homo sapiens): relations recorded in curated interaction databases

EPGN interacts with ADAM33 (BioGRID) [PMID 32296183]; CXCL9 (IntAct/BioGRID) [PMID 32296183]; EGF (IntAct) [PMID 28988771]; EGFR (IntAct) [PMID 28988771]; MTIF3 (IntAct/BioGRID) [PMID 32296183]; TIMMDC1 (IntAct/BioGRID) [PMID 32296183].